Organism: Candida albicans SC5314
Source: Gene Ontology annotations
Aspect: cellular component
Evidence codes: IBA biological aspect of ancestor

Genes annotated directly: part of, IBA (4):
CAALFM_C108730WA, CAALFM_C205850CA, CAALFM_C206620WA, SEC34

GO term: COG complex
A multisubunit tethering complex of the CATCHR family (complexes associated with tethering containing helical rods) that has a role in tethering vesicles to the Golgi prior to fusion. Composed of 8 subunits COG1-8.
Identifier: GO:0017119
Synonyms: conserved oligomeric Golgi complex; Golgi transport complex
Parent terms: is a vesicle tethering complex; part of Golgi apparatus
